Organism: Mus musculus
Source: miEAA, miRTarBase mature

microRNAs (6):
- mmu-miR-26a-5p
- mmu-miR-9-5p
- mmu-miR-541-5p
- mmu-miR-17-5p
- mmu-miR-34b-5p
- mmu-let-7b-5p

microRNA set: Srcin1
